Organism: Homo sapiens
Source: ChEA3 tissue library, breast
Content: genes co-expressed with the factor in samples of this tissue

Co-expressed genes (300):
CTRB1, OR6C1, IQCC, TAAR6, UGT1A2P, PITX2, CTB-88F18.2, SLC25A45, RBM22P6, SALL4P6, MTCO1P35, ZNHIT1P1, IHH, CRTC2, OR4C1P, CTC-479C5.6, RPSAP57, RP11-941H19.1, RP11-173E2.1, ATP6V0E1P2, RPS3P7, KHDC1P1, HDGFL1, AC018717.2, RP11-408E5.6,
RP11-679I18.4, RP11-3L10.3, RP11-137P24.5, RP11-419L9.1, MBD3L4, RP11-97O12.3, CFAP144P2, FAM25EP, HNRNPA1P20, RP11-405F3.2, A3GALT2, MTND4LP24, FBLL1, OR8A2P, XTBD1P2, ZNF861P, PRAMEF22, OR10C1, OR10AD1, OR5AU1, RP11-49K24.5, DNM1P31, LYZL1, FAM90A11, HES3,
OR6D1P, GGTLC2, PNMA6A, GSX2, HNRNPA1P35, GPX5, CEACAMP6, RP4-631H13.5, PRAMEF8, PROP1, HNRNPA1P2, RP11-710E1.1, OR5P3, RP11-18B16.1, GSTA10P, RP11-107G24.3, OR7E66P, MLNR, RBAK-RBAKDN, FAM181A, OR7E104P, AC023908.1, AE000658.25, MAGEB18, HNRNPA3P7,
BHLHA9, MBD3L3, GDF6, UCN3, ZIC3, RPL5P7, LONRF2P2, OR10R3P, SLC32A1, INO80B, CH17-184J24.1, MRGPRE, PRSS3P3, PSMC1P4, OR2L5, OR4C49P, SHISA6, RP1-292L20.2, XXBAC-B33L19.15, NUTF2P8, SYNDIG1, RP11-790I12.6, MYH7B, ADAM20P3, OR1N2,
RP11-812D23.1, PPP1R14D, CDK7P1, OR8A3P, TMEM97P1, OR7E83P, RP11-53I6.1, RP3-465N24.5, OR56A3, AC007394.3, RP11-22C11.1, SMPD4P2, AC064850.4, TRBV12-3, KIF5A, RPL12P10, HLA-H, ARK2C, CRIPTOP5, RP11-693J15.3, U40455.1, RP11-64K12.1, HNRNPA1P4, OR6E1P, OR1A1,
HHATL, VDR, HNRNPA1P51, OR5M2P, GUSBP4, OR52M1, RP11-5A11.1, RP11-289K10.1, RP11-10G12.2, RP11-565J7.1, RP11-851M3.1, LIN9, SPATA31A1, NACAP7, OR7E41P, DUS2, RP11-335G20.7, RP11-536P16.5, OR4A1P, NXF3, GAPDHP26, KRT8P43, TRIM62, TEKT2, KRTAP4-9,
RP11-19N8.2, SPCS2P3, SLC6A13, KRTAP4-5, RP11-500M8.6, RP11-158I3.1, SYNDIG1L, PRAMEF6, HNRNPA1P70, MTND1P28, IGKV1OR-2, MIA-RAB4B, CYP11B1, OR8B9P, CRNN, ATP2A3, TGIF2P1, CACNG2, IFNA7, MTND2P14, NPHS1, TPO, RPRML, RP11-568J23.1, LRFN2,
RP11-411B10.8, RP11-288K12.1, TLR12P, CTD-2224J9.8, FKBP4P6, GIT2, AC011406.2, MSANTD2P1, HNRNPLP1, AP000361.2, ADORA3, KLHL32, C6orf47, GNB3, TMEM68, ZNF589, GPR31, AC006483.5, U82695.5, RPSAP2, C8G, FTLP1, RPSAP14, SNX6P1, HOXA2,
RP11-163O19.8, CACNG7, RP5-994D16.12, BNIP3P39, SPEG, SPMIP3, PRAMEF18, TMEM222, THAP12P9, BMI1P1, AQP6, RP11-89K11.1, RP11-388K12.3, CTD-2542C24.3, RP11-164C12.1, RP11-44N17.1, ACTR3BP3, AC004159.1, RPL32P31, MUS81, TMEM178A, ST8SIA3, USP17L13, ATXN7L3, SPATA31A3,
SUMO2P14, C1QTNF2, SSTR3, EID2B, FGF17, ZNF750, TUBBP1, GZMH, RNASE9, NOXRED1, TUBB8P4, GFAP, LA16C-60H5.7, FAM32BP, DCAF12L2, SDR9C7, KRTAP4-1, UBBP3, BEST1, AP000357.4, B3GAT2, ASIC2, FAM90A26, RP11-172F4.2, IGKV1OR9-2,
PRAMEF15, CTD-2102P23.1, POM121L7P, GAREM2, PRAMEF5, UBOX5, GLS2, KLHDC1, SNAP23P1, TRBV7-9, RP11-46H11.2, SIAH1, RP11-22N12.2, GML, PPP1R17, ZIC4, BTBD10P1, GTF2IRD2P1, PSMD4P1, SLC45A4, SNAP91, STAR, CDIPT, OR7C1, IGKV3D-31,
MTND4P5, SUMO2P6, SNX18P14, FAM221B, GTPBP1, ZXDA, GNAQP1, PCBP2P3, VN1R96P, RP11-403I13.4, MTND5P15, DNM1P30, RP11-809N15.3, HOXA9, RP11-190C22.1, RPL9P25, UROD, RPSAP7, ANAPC1P1, AC008155.1, RP3-499B10.3, RP11-163O19.11, RP11-140L24.3, TNRC18P3, AZU1

Transcription factor: MESP2 (mesoderm posterior bHLH transcription factor 2)
